Organism: Saccharomyces cerevisiae S288C
Source: Saccharomyces Genome Database phenotype annotations (part 6 of 8)

Genes whose perturbation gives this phenotype, continued:
- RPL9B: overexpression, large-scale survey PMID:21341307; null, systematic mutation set PMID:21341307; null, systematic mutation set PMID:24151994
- RPN1 (proteasome regulatory particle base subunit RPN1): overexpression, large-scale survey PMID:21341307
- RPN10: overexpression, large-scale survey PMID:21341307; null, systematic mutation set PMID:21341307; null, systematic mutation set PMID:24151994
- RPN4: null, systematic mutation set PMID:24151994
- RPP1A: null, classical genetics PMID:1601875; null, systematic mutation set PMID:24151994
- RPP1B: null, classical genetics PMID:1601875; null, systematic mutation set PMID:21341307; reduction of function, competitive growth, mutant allele is a precise deletion of the intron; fitness is less than 90% that of wild type PMID:22000012; 1 more
- RPP2A: null, systematic mutation set PMID:21341307; null, systematic mutation set PMID:24151994
- RPP2B: null, classical genetics PMID:18423200; null, competitive growth PMID:21191185; null, systematic mutation set PMID:21341307; 1 more
- RPS0A: null, systematic mutation set PMID:21341307; reduction of function, competitive growth, mutant allele is a precise deletion of the intron; fitness is less than 90% that of wild type PMID:22000012; null, systematic mutation set PMID:24151994
- RPS0B: null, systematic mutation set PMID:21341307; null, systematic mutation set PMID:24151994
- RPS10A: null, systematic mutation set PMID:21341307; reduction of function, competitive growth, mutant allele is a precise deletion of the intron; fitness is less than 90% that of wild type PMID:22000012; null, systematic mutation set PMID:24151994
- RPS10B: null, systematic mutation set PMID:21341307; reduction of function, competitive growth, mutant allele is a precise deletion of the intron; fitness is less than 90% that of wild type PMID:22000012; null, systematic mutation set PMID:24151994
- RPS11A: null, systematic mutation set PMID:21341307
- RPS11B: null, systematic mutation set PMID:21341307; null, systematic mutation set PMID:24151994
- RPS12: overexpression, classical genetics, "genetic tug-of-war" method to identify dosage-sensitive genes by measuring the copy number limit fo PMID:23275495
- RPS14A: overexpression, large-scale survey PMID:21341307; null, systematic mutation set PMID:24151994
- RPS14B: overexpression, large-scale survey PMID:21341307
- RPS16A: null, systematic mutation set PMID:21341307; null, systematic mutation set PMID:24151994
- RPS16B: overexpression, large-scale survey PMID:21341307; null, systematic mutation set PMID:21341307; null, systematic mutation set PMID:24151994
- RPS17A: null, classical genetics PMID:6092944; null, systematic mutation set PMID:21341307; null, systematic mutation set PMID:23021432; 1 more
- RPS17B: null, systematic mutation set PMID:24151994
- RPS18A: reduction of function, competitive growth, mutant allele is a precise deletion of the intron; fitness is less than 90% that of wild type PMID:22000012; null, systematic mutation set PMID:23021432; null, systematic mutation set PMID:24151994
- RPS18B: null, systematic mutation set PMID:21341307; null, systematic mutation set PMID:24151994
- RPS19A: null, systematic mutation set PMID:21341307; null, systematic mutation set PMID:24151994
- RPS19B: null, systematic mutation set PMID:21341307
- RPS1A (40S ribosomal protein eS1 RPS1A): null, systematic mutation set PMID:21341307; null, systematic mutation set PMID:24151994
- RPS1B: null, systematic mutation set PMID:21341307
- RPS21A: null, systematic mutation set PMID:24151994
- RPS21B: null, systematic mutation set PMID:24151994
- RPS22A: null, systematic mutation set PMID:21341307
- RPS22B: overexpression, large-scale survey PMID:21341307; reduction of function, competitive growth, fitness is less than 90% that of wild type; similar fitness defects are conferred by precise deletio PMID:22000012
- RPS23A: reduction of function, competitive growth, mutant allele is a precise deletion of the intron; fitness is less than 90% that of wild type PMID:22000012; null, systematic mutation set PMID:24151994
- RPS23B: reduction of function, competitive growth, mutant allele is a precise deletion of the intron; fitness is less than 90% that of wild type PMID:22000012; null, systematic mutation set PMID:24151994
- RPS24A (40S ribosomal protein eS24 RPS24A): null, systematic mutation set PMID:21341307; null, systematic mutation set PMID:24151994
- RPS24B: null, systematic mutation set PMID:21341307; null, systematic mutation set PMID:24151994
- RPS25A: null, systematic mutation set PMID:24151994
- RPS26A: null, classical genetics, micro-colonies barely visible after 5 days incubation PMID:7821815; null, classical genetics PMID:16721598
- RPS26B (40S ribosomal protein eS26 RPS26B): null, systematic mutation set PMID:21341307; reduction of function, competitive growth, mutant allele is a precise deletion of the intron; fitness is less than 90% that of wild type PMID:22000012; null, classical genetics, YPD PMID:29118025
- RPS27B: null, systematic mutation set PMID:21341307; reduction of function, competitive growth, mutant allele is a precise deletion of the intron; fitness is less than 90% that of wild type PMID:22000012; null, systematic mutation set PMID:24151994
- RPS28A (40S ribosomal protein eS28 RPS28A): null, systematic mutation set PMID:24151994
- RPS28B: null, systematic mutation set PMID:24151994
- RPS29A: null, systematic mutation set PMID:21341307; reduction of function, competitive growth, mutant allele is a precise deletion of the intron; fitness is less than 90% that of wild type PMID:22000012; null, systematic mutation set PMID:24151994
- RPS29B: reduction of function, competitive growth, mutant allele is a precise deletion of the intron; fitness is less than 90% that of wild type PMID:22000012
- RPS30A: null, systematic mutation set PMID:21341307
- RPS30B: null, systematic mutation set PMID:21341307; reduction of function, competitive growth, mutant allele is a precise deletion of the intron; fitness is less than 90% that of wild type PMID:22000012
- RPS31: null, classical genetics, doubling time > 4x that of wild type PMID:2538753
- RPS4B: null, systematic mutation set PMID:24151994
- RPS6A: null, systematic mutation set PMID:21341307; reduction of function, competitive growth, mutant allele is a precise deletion of the intron; fitness is less than 90% that of wild type PMID:22000012; null, systematic mutation set PMID:24151994
- RPS6B: null, systematic mutation set PMID:21341307; null, classical genetics PMID:25767889
- RPS7A: null, systematic mutation set PMID:21341307; null, systematic mutation set PMID:23021432; null, systematic mutation set PMID:24151994
- RPS7B: reduction of function, competitive growth, mutant allele is a precise deletion of the intron; fitness is less than 90% that of wild type PMID:22000012
- RPS8A: null, systematic mutation set PMID:21341307
- RPS8B: reduction of function, competitive growth, mutant allele is a precise deletion of the intron; fitness is less than 90% that of wild type PMID:22000012
- RPS9B: null, systematic mutation set PMID:21341307; reduction of function, competitive growth, mutant allele is a precise deletion of the intron; fitness is less than 90% that of wild type PMID:22000012; null, systematic mutation set PMID:24151994
- RPT2: overexpression, large-scale survey PMID:21341307
- RQC2: overexpression, large-scale survey PMID:21341307
- RRF1: null, systematic mutation set PMID:21341307; null, systematic mutation set PMID:23021432
- RRG1: null, systematic mutation set PMID:23021432
- RRG7: null, systematic mutation set PMID:21341307; null, systematic mutation set PMID:23021432; null, systematic mutation set PMID:24151994
- RRG8: null, systematic mutation set PMID:21341307; null, systematic mutation set PMID:23021432
- RRG9: null, systematic mutation set PMID:23021432
- RRN10: null, classical genetics PMID:10029995; null, systematic mutation set PMID:24151994
- RRN9: overexpression, large-scale survey PMID:21341307
- RRP12: overexpression, large-scale survey PMID:21341307
- RRP14: overexpression, large-scale survey PMID:21341307
- RRP17: overexpression, large-scale survey PMID:21341307
- RRP3 (RNA-dependent ATPase RRP3): overexpression, large-scale survey PMID:21341307
- RRP40: reduction of function, classical genetics, YPD | elevated temperature (37°C) PMID:28053271; reduction of function, classical genetics, YPD | permissive temperature (30°C) PMID:28053271
- RRP46: reduction of function, classical genetics PMID:40246537
- RRP6: null, systematic mutation set PMID:21341307; null, systematic mutation set PMID:24151994
- RRP8: null, systematic mutation set PMID:24151994
- RRT12 (Rrt12p): overexpression, large-scale survey PMID:21341307; null, systematic mutation set PMID:24151994
- RRT6: overexpression, large-scale survey PMID:21341307
- RRT7: null, systematic mutation set PMID:23021432
- RSA1: null, systematic mutation set PMID:21341307; null, systematic mutation set PMID:23021432; null, systematic mutation set PMID:24151994; 1 more
- RSB1: overexpression, large-scale survey PMID:21341307
- RSC1: null, systematic mutation set PMID:21341307
- RSC2: overexpression, large-scale survey PMID:21341307; null, systematic mutation set PMID:24151994
- RSC3: overexpression, large-scale survey PMID:21341307; overexpression, classical genetics, "genetic tug-of-war" method to identify dosage-sensitive genes by measuring the copy number limit fo PMID:23275495
- RSM18: overexpression, large-scale survey PMID:21341307; null, systematic mutation set PMID:23021432
- RSM19: null, systematic mutation set PMID:21341307; null, systematic mutation set PMID:23021432; null, systematic mutation set PMID:24151994
- RSM22: null, systematic mutation set PMID:21341307; null, systematic mutation set PMID:23021432; null, systematic mutation set PMID:24151994
- RSM23: null, systematic mutation set PMID:21341307; null, systematic mutation set PMID:23021432
- RSM24: null, systematic mutation set PMID:21341307; null, systematic mutation set PMID:23021432; null, systematic mutation set PMID:24151994
- RSM27: null, systematic mutation set PMID:21341307; null, systematic mutation set PMID:23021432; null, systematic mutation set PMID:24151994
- RSM7: null, systematic mutation set PMID:23021432; null, systematic mutation set PMID:24151994
- RSN1: overexpression, large-scale survey PMID:21341307
- RSP5: overexpression, large-scale survey PMID:21341307; overexpression, classical genetics, "genetic tug-of-war" method to identify dosage-sensitive genes by measuring the copy number limit fo PMID:23275495
- RTA1: overexpression, large-scale survey PMID:21341307
- RTC4: overexpression, large-scale survey PMID:21341307
- RTC5: overexpression, large-scale survey PMID:21341307
- RTF1: null, systematic mutation set PMID:21341307; null, systematic mutation set PMID:24151994
- RTG1 (Rtg1p): null, systematic mutation set PMID:24151994
- RTG3: overexpression, large-scale survey PMID:21341307
- RTK1: overexpression, large-scale survey PMID:21341307
- RTN1: overexpression, large-scale survey PMID:21341307
- RTS1: null, systematic mutation set PMID:24151994
- RTT101 (cullin RTT101): null, systematic mutation set PMID:24151994
- RTT103: null, systematic mutation set PMID:21341307
- RTT106: overexpression, large-scale survey PMID:21341307; null, systematic mutation set PMID:21341307; null, systematic mutation set PMID:24151994
- RTT109: null, systematic mutation set PMID:24151994
- RVB2: null, classical genetics, permissive temperature (23°C), slow growth PMID:10787406
- RVS161: null, systematic mutation set PMID:24151994
- RVS167: overexpression, large-scale survey PMID:21341307
- RXT2: null, systematic mutation set PMID:21341307; null, systematic mutation set PMID:24151994
- SAC1: overexpression, large-scale survey PMID:21341307; null, classical genetics PMID:22882253; null, systematic mutation set PMID:24151994
- SAC3: null, classical genetics, permissive temperature (30°C) PMID:19806183; null, systematic mutation set PMID:21341307; null, systematic mutation set PMID:24151994
- SAC6: null, systematic mutation set PMID:23021432; overexpression, classical genetics, "genetic tug-of-war" method to identify dosage-sensitive genes by measuring the copy number limit fo PMID:23275495
- SAC7: null, classical genetics, permissive temperature (26°C), growth rate is significantly slower PMID:2183030; overexpression, large-scale survey PMID:21341307
- SAE2: overexpression, large-scale survey PMID:21341307
- SAG1: null, systematic mutation set PMID:23021432
- SAK1: activation, classical genetics, glucose (0.05%), cell growth is significantly slower in the SAK1 mutant that lacks Snf1p-dependent phosphorylation si PMID:42325583
- SAM1: null, systematic mutation set PMID:21341307; null, systematic mutation set PMID:24151994
- SAM37: null, systematic mutation set PMID:24151994
- SAN1: overexpression, large-scale survey PMID:21341307
- SAP155: null, systematic mutation set PMID:21341307; null, systematic mutation set PMID:24151994
- SAP30: null, systematic mutation set PMID:21341307; null, systematic mutation set PMID:24151994
- SBE22: null, systematic mutation set PMID:21341307
- SBP1 (Sbp1p): null, classical genetics PMID:19806183
- SCD6: overexpression, large-scale survey PMID:21341307
- SCH9: null, competitive growth PMID:21191185
- SCM4: overexpression, large-scale survey PMID:21341307
- SCO1: overexpression, large-scale survey PMID:21341307; null, systematic mutation set PMID:23021432; null, systematic mutation set PMID:24151994
- SCO2: overexpression, large-scale survey PMID:21341307
- SCP160: overexpression, large-scale survey PMID:21341307; null, homozygous diploid PMID:22589700; null, systematic mutation set PMID:23021432
- SCS2: overexpression, large-scale survey PMID:21341307; overexpression, classical genetics, "genetic tug-of-war" method to identify dosage-sensitive genes by measuring the copy number limit fo PMID:23275495
- SCW4: overexpression, large-scale survey PMID:21341307
- SCY1: overexpression, large-scale survey PMID:21341307
- SDC1: null, systematic mutation set PMID:21341307; null, systematic mutation set PMID:24151994
- SDD4: overexpression, large-scale survey PMID:21341307
- SDH1: null, systematic mutation set PMID:21341307
- SDH4: overexpression, large-scale survey PMID:21341307
- SDO1 (guanine nucleotide exchange factor SDO1): null, classical genetics, slow growth PMID:19797079
- SDP1: overexpression, large-scale survey PMID:21341307
- SDS22: overexpression, large-scale survey PMID:21341307
- SEC1 (Sec1p): overexpression, large-scale survey PMID:21341307
- SEC10 (exocyst subunit SEC10): misexpression, classical genetics, Sec10p is ectopically targeted to mitochondria, where it recruits other exocyst subunits PMID:25232005
- SEC15: overexpression, large-scale survey PMID:21341307; misexpression, classical genetics, Sec15p is ectopically targeted to mitochondria, where it recruits other exocyst subunits PMID:25232005
- SEC16: overexpression, large-scale survey PMID:21341307
- SEC17: overexpression, large-scale survey PMID:21341307
- SEC20: overexpression, large-scale survey PMID:21341307
- SEC21: overexpression, large-scale survey PMID:21341307
- SEC22: null, systematic mutation set PMID:21341307; null, systematic mutation set PMID:24151994
- SEC23: overexpression, large-scale survey PMID:21341307; overexpression, classical genetics, "genetic tug-of-war" method to identify dosage-sensitive genes by measuring the copy number limit fo PMID:23275495
- SEC24: overexpression, large-scale survey PMID:21341307
- SEC3: misexpression, classical genetics, Sec3p is ectopically targeted to mitochondria, where it recruits other exocyst subunits; growth defe PMID:25232005
- SEC31: overexpression, large-scale survey PMID:21341307; overexpression, classical genetics, "genetic tug-of-war" method to identify dosage-sensitive genes by measuring the copy number limit fo PMID:23275495
- SEC4: overexpression, large-scale survey PMID:21341307; overexpression, classical genetics, "genetic tug-of-war" method to identify dosage-sensitive genes by measuring the copy number limit fo PMID:23275495
- SEC5: misexpression, classical genetics, Sec5p is ectopically targeted to mitochondria, where it recruits other exocyst subunits PMID:25232005
- SEC53: reduction of function, classical genetics, grows to 25% of wildtype levels by 20 hrs; growth rate increases to wild-type when overexpressed by  PMID:30530630; reduction of function, classical genetics, grows to 30% of wild-type levels after 20 hrs; growth rate increases to wild-type when overexpressed PMID:30530630; reduction of function, homozygous diploid, grows to about 20% of wild-type levels after 20 hrs PMID:30530630; 1 more
- SEC6: misexpression, classical genetics, Sec6p is ectopically targeted to mitochondria, where it recruits other exocyst subunits PMID:25232005
- SEC61: reduction of function, classical genetics, 50% increase in doubling time PMID:24314051
- SEC62: overexpression, large-scale survey PMID:21341307
- SEC63 (protein-transporting protein SEC63): overexpression, large-scale survey PMID:21341307
- SEC65: overexpression, large-scale survey PMID:21341307
- SEC66: null, systematic mutation set PMID:24151994
- SEC72: null, systematic mutation set PMID:24151994
- SEC8: misexpression, classical genetics, Sec8p is ectopically targeted to mitochondria, where it recruits other exocyst subunits PMID:25232005
- SEC9: overexpression, large-scale survey PMID:21341307
- SED1: overexpression, large-scale survey PMID:21341307
- SEG1: overexpression, large-scale survey PMID:21341307
- SEM1: overexpression, large-scale survey PMID:21341307; null, systematic mutation set PMID:21341307; null, systematic mutation set PMID:24151994
- SEN1: unspecified, classical genetics, growth defect can be rescued by antioxidants: GSH, NAC, and DTT, or by treatment with ethanolamine PMID:27718307
- SEO1 (putative permease SEO1): overexpression, large-scale survey PMID:21341307
- SER2: overexpression, large-scale survey PMID:21341307
- SES1 (serine--tRNA ligase SES1): overexpression, large-scale survey PMID:21341307
- SFB3: overexpression, large-scale survey PMID:21341307; overexpression, classical genetics, "genetic tug-of-war" method to identify dosage-sensitive genes by measuring the copy number limit fo PMID:23275495
- SFG1 (Sfg1p): overexpression, large-scale survey PMID:21341307
- SFI1: overexpression, large-scale survey PMID:21341307
- SFL1: overexpression, large-scale survey PMID:21341307; null, systematic mutation set PMID:24151994
- SFP1: null, classical genetics PMID:1743508; overexpression, large-scale survey PMID:21341307; null, systematic mutation set PMID:23021432; 2 more
- SFT2: overexpression, large-scale survey PMID:21341307
- SGF11: null, systematic mutation set PMID:21341307
- SGF29: null, systematic mutation set PMID:21341307
- SGF73: overexpression, large-scale survey PMID:21341307; null, systematic mutation set PMID:21341307; null, systematic mutation set PMID:24151994
- SGO1: overexpression, large-scale survey PMID:21341307; null, systematic mutation set PMID:21341307; null, systematic mutation set PMID:23021432
- SGS1 (ATP-dependent DNA helicase SGS1): null, systematic mutation set PMID:24151994
- SGT2: null, systematic mutation set PMID:24151994
- SHC1: overexpression, large-scale survey PMID:21341307
- SHE1 (She1p): overexpression, classical genetics, SD-raffinose + 2% galactose PMID:7762298; overexpression, large-scale survey PMID:21341307
- SHE10: overexpression, large-scale survey PMID:21341307
- SHE3: null, systematic mutation set PMID:21341307
- SHE4: null, systematic mutation set PMID:21341307; null, systematic mutation set PMID:24151994
- SHO1: overexpression, large-scale survey PMID:21341307; null, systematic mutation set PMID:24151994
- SHP1: null, systematic mutation set PMID:23021432; null, systematic mutation set PMID:24151994
- SHS1: null, systematic mutation set PMID:23021432
- SHU2: null, systematic mutation set PMID:23021432
- SHY1: null, systematic mutation set PMID:23021432
- SIA1 (Sia1p): overexpression, large-scale survey PMID:21341307
- SIC1: null, systematic mutation set PMID:21341307; null, systematic mutation set PMID:24151994
- SIL1: overexpression, large-scale survey PMID:21341307
- SIN3: null, systematic mutation set PMID:21341307; null, systematic mutation set PMID:24151994
- SIP4: overexpression, large-scale survey PMID:21341307
- SIP5: overexpression, large-scale survey PMID:21341307
- SIR1 (Sir1p): null, systematic mutation set PMID:21341307
- SIR2: null, systematic mutation set PMID:21341307
- SIR3: overexpression, large-scale survey PMID:21341307
- SIS2 (phosphopantothenoylcysteine decarboxylase complex subunit SIS2): null, competitive growth PMID:21191185; overexpression, large-scale survey PMID:21341307; null, systematic mutation set PMID:24151994; 1 more
- SIT1: null, systematic mutation set PMID:21341307
- SIT4: overexpression, large-scale survey PMID:21341307; null, systematic mutation set PMID:21341307; null, systematic mutation set PMID:23021432; 1 more
- SKG1 (Skg1p): null, systematic mutation set PMID:24151994
- SKG3: overexpression, large-scale survey PMID:21341307
- SKG6: overexpression, large-scale survey PMID:21341307
- SKI2: null, systematic mutation set PMID:24151994
- SKI3: null, systematic mutation set PMID:24151994
- SKI8: null, systematic mutation set PMID:21341307
- SKN1: overexpression, large-scale survey PMID:21341307
- SKN7: overexpression, large-scale survey PMID:21341307
- SKO1: overexpression, large-scale survey PMID:21341307
- SKP2 (putative SCF ubiquitin ligase complex subunit SKP2): null, systematic mutation set PMID:24151994
- SKT5: overexpression, large-scale survey PMID:21341307
- SKY1 (serine/threonine protein kinase SKY1): null, systematic mutation set PMID:24151994
- SLA1 (cytoskeletal protein-binding protein SLA1): null, systematic mutation set PMID:24151994
- SLA2: null, classical genetics, permissive temperature (25°C) PMID:7896828; null, systematic mutation set PMID:21341307
- SLC1: null, systematic mutation set PMID:21341307
- SLD2: null, heterozygous diploid, increased doubling time PMID:38844751
- SLD3 (Sld3p): overexpression, large-scale survey PMID:21341307; null, heterozygous diploid, increased doubling time PMID:38844751
- SLD7: null, heterozygous diploid, increased doubling time PMID:38844751
- SLG1: overexpression, large-scale survey PMID:21341307; overexpression, classical genetics, "genetic tug-of-war" method to identify dosage-sensitive genes by measuring the copy number limit fo PMID:23275495; null, systematic mutation set PMID:24151994
- SLI15: overexpression, large-scale survey PMID:21341307; null, systematic mutation set PMID:21341307
- SLK19: overexpression, large-scale survey PMID:21341307; null, classical genetics PMID:26090959
- SLM1: overexpression, large-scale survey PMID:21341307
- SLM3: null, systematic mutation set PMID:21341307; null, systematic mutation set PMID:24151994
- SLM5: null, systematic mutation set PMID:21341307; null, systematic mutation set PMID:23021432; null, systematic mutation set PMID:24151994
- SLM6: null, competitive growth PMID:21191185; null, systematic mutation set PMID:21341307
- SLN1: reduction of function, classical genetics PMID:8211183
- SLS1: null, systematic mutation set PMID:21341307; null, systematic mutation set PMID:23021432; null, systematic mutation set PMID:24151994
- SLT2: null, systematic mutation set PMID:21341307
- SLX5: null, systematic mutation set PMID:24151994
- SLX8: overexpression, large-scale survey PMID:21341307
- SLX9: null, classical genetics, permissive temperature (30°C) PMID:19806183; overexpression, large-scale survey PMID:21341307; null, systematic mutation set PMID:24151994
- SLY41: overexpression, large-scale survey PMID:21341307
- SMC5 (DNA repair ATPase SMC5): conditional, classical genetics, elevated temperature (36°C) PMID:16452135; overexpression, large-scale survey PMID:21341307
- SMF2: null, systematic mutation set PMID:24151994
- SMF3: overexpression, large-scale survey PMID:21341307
- SMI1: null, systematic mutation set PMID:21341307
- SMP3: overexpression, large-scale survey PMID:21341307
- SMT3: reduction of function, classical genetics PMID:23547032
- SNA3: overexpression, large-scale survey PMID:21341307
- SNA4: overexpression, classical genetics, "genetic tug-of-war" method to identify dosage-sensitive genes by measuring the copy number limit fo PMID:23275495
- SNC2: null, systematic mutation set PMID:24151994
- SND1: null, systematic mutation set PMID:24151994
- SND2: overexpression, large-scale survey PMID:21341307; null, systematic mutation set PMID:24151994
- SNF1: null, systematic mutation set PMID:24151994
- SNF12: null, systematic mutation set PMID:21341307
- SNF2: overexpression, large-scale survey PMID:21341307; null, systematic mutation set PMID:21341307; null, systematic mutation set PMID:23021432; 1 more
- SNF3: null, systematic mutation set PMID:21341307
- SNF4: null, systematic mutation set PMID:24151994
- SNF5: null, systematic mutation set PMID:21341307; null, systematic mutation set PMID:24151994
- SNF6 (Snf6p): overexpression, large-scale survey PMID:21341307; null, systematic mutation set PMID:21341307; null, homozygous diploid PMID:22589700; 1 more
- SNF7: null, systematic mutation set PMID:23021432; null, systematic mutation set PMID:24151994
- SNF8: overexpression, large-scale survey PMID:21341307; null, systematic mutation set PMID:23021432
- SNI445: overexpression, large-scale survey PMID:21341307
- SNL1 (Snl1p): null, systematic mutation set PMID:21341307
- SNT1 (Snt1p): overexpression, large-scale survey PMID:21341307
- SNT309: null, systematic mutation set PMID:21341307; null, systematic mutation set PMID:23021432; null, systematic mutation set PMID:24151994
- SNU114: reduction of function, classical genetics PMID:12736260; reduction of function, classical genetics, slow growth PMID:32333448
- SNU13: reduction of function, classical genetics PMID:24234454
- SNU66: overexpression, large-scale survey PMID:21341307
- SOD1: null, systematic mutation set PMID:23021432
- SOH1: null, systematic mutation set PMID:24151994
- SOK1 (Sok1p): overexpression, classical genetics, "genetic tug-of-war" method to identify dosage-sensitive genes by measuring the copy number limit fo PMID:23275495
- SOL1: overexpression, large-scale survey PMID:21341307
- SOP4: overexpression, large-scale survey PMID:21341307
- SPC2: null, systematic mutation set PMID:24151994
- SPC3: overexpression, large-scale survey PMID:21341307
- SPC42: overexpression, classical genetics, "genetic tug-of-war" method to identify dosage-sensitive genes by measuring the copy number limit fo PMID:23275495
- SPC72 (gamma-tubulin complex subunit SPC72): null, classical genetics, poor growth relative to wt PMID:9718373; null, systematic mutation set PMID:21341307; null, systematic mutation set PMID:24151994
- SPE1: null, systematic mutation set PMID:21341307
- SPE2: null, systematic mutation set PMID:21341307
- SPE3: null, systematic mutation set PMID:21341307
- SPF1: overexpression, large-scale survey PMID:21341307; null, systematic mutation set PMID:24151994
- SPG3: overexpression, large-scale survey PMID:21341307
- SPI1 (Spi1p): null, systematic mutation set PMID:24151994
- SPO1 (putative carboxylic ester hydrolase): overexpression, large-scale survey PMID:21341307
- SPO12: null, classical genetics PMID:26090959
- SPO13: overexpression, large-scale survey PMID:21341307
- SPO19: overexpression, large-scale survey PMID:21341307
- SPO23 (Spo23p): overexpression, large-scale survey PMID:21341307
- SPO7 (Nem1-Spo7 phosphatase regulatory subunit SPO7): null, systematic mutation set PMID:23021432
- SPO74: null, systematic mutation set PMID:24151994
- SPO77: overexpression, large-scale survey PMID:21341307

Phenotype: vegetative growth: decreased rate
Growth under standard culture conditions (liquid or solid media).
Child terms with annotated genes: vegetative growth: decreased rate (ethanol) (2); vegetative growth: decreased rate (furfural) (1); vegetative growth: decreased rate (acetic acid | furfural | phenol) (4); vegetative growth: decreased rate (zinc sulfate) (1); vegetative growth: decreased rate (manganese(2+)) (1); vegetative growth: decreased rate (hydrogen peroxide) (1); vegetative growth: decreased rate (arginine) (1); vegetative growth: decreased rate (galactose) (81); vegetative growth: decreased rate (sodium chloride) (8); vegetative growth: decreased rate (1,4-dithiothreitol) (40); vegetative growth: decreased rate (dTMP) (1); vegetative growth: decreased rate (5-methyltryptophan) (1)
